hypobetalipoproteinemia
Homo sapiens, Harmonizome dataset HPO Gene-Disease Associations

Link: http://compbio.charite.de/hpoweb/showterm?id=HP:0003563
Set type: phenotype
Association: gene-phenotype associations by mapping disease genes to disease phenotypes
Measurement: association by data aggregation

Genes (8):
CCT5 APOB ANGPTL3 APOC3 APOA5 PANK2 MTTP SAR1B
